secondary cell wall cellulose synthase complex
Arabidopsis thaliana, Gene Ontology annotations

A large, multimeric protein complex which catalyzes the biosynthesis of cellulose for the plant secondary cell wall. In Arabidopsis, contains the essential component proteins CESA8, CESA7, and CESA4.

Identifier: GO:0044568
Synonyms: secondary cell wall CESA complex; secondary cell-wall cellulose synthase complex
Parent terms: is a cellulose synthase complex
Aspect: cellular component
Evidence codes: IBA biological aspect of ancestor; IDA direct assay

Genes annotated directly (2):
- TED6 (tracheary element differentiation-related 6): part of, IDA PMID:19383897; IBA
- TED7 (tracheary element differentiation-related 7): part of, IBA
